primary ciliary dyskinesia 52
Xenopus laevis, Alliance of Genome Resources disease annotations

A primary ciliary dyskinesia characterized by laterality defects and mild respiratory symptoms due to subtle ciliary beating defects that has material basis in homozygous or compound heterozygous mutation in the DAW1 gene on chromosome 2q36.

Identifier: DOID:0070765
Synonyms: CILD52; DAW1-related disorder; primary ciliary dyskinesia 52, with or without situs invertus
Parent terms: is a autosomal recessive disease; is a primary ciliary dyskinesia
Evidence codes: IEA electronic annotation

Associated genes (1):
- daw1.S (dynein assembly factor with WDR repeat domains 1 S homeolog): implicated via orthology, IEA based on DAW1 (Hsa)
